# SNU466

Organism: Homo sapiens
Source: Harmonizome dataset CCLE Cell Line Gene Expression Profiles
Set type: cell line
Association: gene-cell line associations by differential expression of gene across cell lines
Measurement: gene expression by microarray

cell line derived from central_nervous_system (Cancer Cell Line Encyclopedia)

High expression (512):
PMP2 COL5A3 LRRC15 LOC727944 GPR17 MPZ MMP19 IFITM10 MGC27345 HSPG2 FGF1 OLFML2A ADAMTS9 THY1 CHPF PRIMA1 LMTK1 SEMA3B SPATA6 MAP4 PLOD1 ZCCHC17 SHROOM2 TLN2 SDK1
RAPH1 RHOJ KIAA1755 CADM4 CHADL LINC00615 CALU TSLIG3A ALS2 P3H1 OBSL1 HPS5 ALG6 COL5A2 TPST1 EXT2 LOXL3 CNPY4 OR5I1 P4HA1 CCDC126 RBM28 CREB3L2 DAG1 SNX19
GAS7 SIRT2 PLEKHA4 KDELR2 FXYD1 MOG B3GALT2 SLAMF9 LGI4 TMEM59L PRELP MIR210HG ACP3 DENND5A NALCN PRMT2 DNAJC30 PDGFA ARLN PLOD3 AGPAT1 EFNB3 EVI5 LOC100507291 SERF2
PLXND1 DRP2 SIPA1L1 VWA1 NAV3 KCNA2 COL11A1 SPATA9 CUX1 CNP TNR GPC1 MLIP TMEM47 CMTM5 HERC2 RASGEF1C FKBP14 MAOB NACAD LOXL2 TMEM248 GPM6B ITIH6 PLXNB3
BET1L C1orf198 CDK18 TCTA STK11IP PCDH12 SECISBP2L ZNF469 KRTAP2-1 ENOX1 MAGED1 SMPD1 MATN3 FKBP7 CERS5 TMEM171 GALNT11 SOX8 S100B SNX18 FGL2 RCAN1 EXTL1 CHST14 SND1
OAF PDIA4 SORBS2 TEKT1 CFAP46 HSPA12A CHSY1 DNAJB2 ANXA2P2 KCTD11 GSN L1CAM CUBN C3orf70 AQP1 HEPACAM TRAM2 ZNF621 LOC100130950 TNS2 NCAM1 CDC14C PARP3 STARD13 TECPR1
TUBB2A PCDH15 PCBP4 FHDC1 TMEM45A SLC22A17 RTL9 SLC6A6 SNX24 PTPRZ1 NGFR OXT CKAP4 COPG1 FASTK IL17B ADAMTS15 ITIH3 CSPG4 TMEM39A GDNF BTD CYTH3 SEC14L5 AMPH
CLDN19 SCRG1 CD151 LOC100130705 PLPPR2 DACT3 CFAP157 NES MED12L INMT IFNGR2 CILK1 TBL2 ABCA8 TGFBR2 HORMAD2 MMP17 CHST3 LIMA1 P2RX7 ATXN7L1 SLC22A24 LRRTM4 IMPDH1 GH2
PHLDB1 CRYGN P2RX6 SLC4A3 MYO1C CHPF2 SLITRK5 GASK1B KIRREL1 C20orf144 ST3GAL4 APOD TMEM214 TYRO3P LOC100129034 CYP19A1 EGR2 MGAM SLC35B2 PGK1 FAM13C REG1B LOC100130452 SEMA5A GOLGA3
NDEL1 RAP1GDS1 NRXN3 SEC61A1 TAS1R1 RCN3 PGM1 COL18A1 FBXO7 ARSK DEPDC7 PARD3B TMPRSS5 SPTBN5 CERS1 LAMB1 PMP22 PPP1R3A LOC401463 CCDC9B AGK GRIN2C EFS MICALL2 PDGFB
KALRN LOC730101 FOSL2 LOC729173 RNF150 MBL2 LOC100505685 ANXA2P1 PCYOX1L PCA3 PLPP7 CTSD TIMP3 DAOA-AS1 SIRAL1 TAMALIN TSPAN11 NACC2 DBNL YWHAH-AS1 EHD3 TMED3 OR10A3 MCAM NTM
SLC29A4 SEMA3D P4HB DNM1P46 SLC12A4 ANGPTL1 GRIN3A FLRT3 SMARCD3 PDIA3 MYO9B ILK NTSR2 MGAT2 SOX6 SIL1 SERPINA3 ARHGEF40 TRIM4 NUCB1 ZNF417 INF2 MGC34800 LOC100506047 LAMC1
SUMF2 ARMCX3 COPZ2 SH3PXD2A ITGB5 ADGRA1 PKDCC TNS3 LAMB2 TPM1 C8orf34 MOSPD3 MEFV AMMECR1 OVOL3 KAZN ARCN1 SV2B BRI3 DYNC2I1 SIPA1L2 COL15A1 PYROXD2 PDIA5 EDA2R
P4HA2 GZMH C8orf58 SMIM5 GSX2 FRRS1L SAMD8 WDR47 MEIS3 LIMCH1 CD59 TMEM174 RAMP1 TMEM168 DEFB124 PRKD1 CCDC80 UBQLN3 MROH8 TSSK2 CYP20A1 RCVRN TNS1 MPG ATP1A2
RDH10 LYPD6 SERPINH1 GDF10 YKT6 ADAMTS16 RWDD2B LOC100507156 SEMA3E YPEL2 KRABD3 CA5A LINC01553 FOXE3 LRP1 C5orf15 RFTN2 ZNF747 MIR497HG WWP2 CPXM2 MICA GALNT5 PLA2G2F MARCKS
ST8SIA5 MAGED2 VKORC1 OR7C1 HILPDA TULP3 TGFA PLXNA3 SRPRA SIM2 DEFB121 ZNF395 HYCC1 SPMIP3 FICD SEC14L2 COL11A2 IMPG2 SLC22A11 NUDT18 ARMH4 SEM1 CDH19 GYS1 PCOLCE
TXNDC15 COL9A3 ARHGAP31 ADO COL5A1 TRIM9 LINC00466 LOC100505841 LMF2 STXBP6 MEGF9 WFDC1 ADPGK CC2D1B ANGPTL7 ST3GAL1 JOSD2 FOLH1 CYP2U1 TPI1 TRAV16 IL1RAP KNG1 NUDCD3 KRTAP4-11
URM1 ZNHIT1 PGLYRP1 IGFBP2 XPC CBLL2 GOSR2 GPC6 P3H4 SRR METRNL NECTIN3-AS1 ACAN RASSF4 YEATS2 IL9 XKR4 LMF1 GPR146 DKFZp451B082 MBL1P COL4A1 PLP1 GLI3 ZSWIM6
FEZ1 NLGN2 S1PR2 ROPN1 BCAS1 CBLN4 PFKFB4 PKNOX2 TCEAL3 SUGT1P1 OR2F2 ANXA2P3 CSRP2 LPP-AS2 SERPINB6 NRIP2 LOC100507351 DMTN F2R CDH11 LINC00477 OSR1 SLC39A13 ZMAT3 ASPG
WDR38 MAG AFAP1L1 HSPB3 ATP2A2 LHFPL6 CRELD1 SERPINE2 OLFM2 SDC3 SCARB1 TMEM43 CSN2 PPFIBP2 PWRN1 SYN3 SOX10 DCPS ANO6 ALDOC MARVELD1 TAAR5 CHST7 DLGAP4 NOL3
ZFR2 POPDC1 PLEKHS1 BPGM CLSTN1 CFAP65 REM1 HAPLN3 NDRG1 ANKFY1 PFKL KLLN

Low expression (374):
CEBPG, ZNF267, AP1AR, NEURL3, SLC22A1, ZUP1, FGB, TBC1D31, ZNF33A, CHORDC1, AUH, RMND1, DCPH1, MMACHC, NUP43, CAPN12, SASS6, CASP8AP2, FRG1, USP3, PHF3, TDP2, CENPC, CWC22, ZNF507,
ZFAND1, MRPS31, GSTCD, TMED8, CHD1, GPATCH1, TXLNG, BAZ1A, CISD1, FUT4, PNISR, TATDN3, ORC3, REPS1, AMD1, FIP1L1, RERGL, EIF3E, ATOH1, DNTTIP2, PHIP, BCAT2, SOD2, ORC2, TAF1D,
ACRBP, NCOA7, RPF2, UBA6, SRPK1, METTL18, CEP43, THUMPD2, RCCD1, PDCD5, TFAM, UBE3D, IP6K3, NOP58, LOC1720, PPA2, POLD3, FAM162B, PPA1, ELF2, PDCD2, RNPC3, CCNC, NET1, DCST2,
YTHDC1, MRPS18C, NFXL1, GIMAP7, NDUFAF4, LOC100147773, BRIX1, DCAF13, METTL5, ZC3H15, TFB1M, METAP1, TTK, EIF5B, RANBP6, STK24, EPHB6, SFR1, NAA15, NACA4P, TADA2A, LRRC8D, CEP135, FOXP1-IT1, WTAP,
CXXC4, MAP4K2, PRPF40A, RPF1, FLG, SMCHD1, HINT3, ESF1, GLP2R, TRMT10C, NCCRP1, IGLL1, FMR1, PPID, CWC27, MIPEP, ANKRD27, ALAS1, RANBP2, SHPRH, PPP3CA, PDHA2, CDC40, GUCY1A2, RBM27,
MTF2, UBXN2B, PSMG2, QTRT2, ZNF124, KCTD19, CEP83, LCOR, SLC35A1, NOSTRIN, LYAR, CCAR1, RBBP8, CEP295, GKAP1, DNAJC21, PAGE1, ESCO1, NACA, LARP7, NDC80, CEP76, RBM41, MTIF2, VTA1,
BRS3, NARS2, LTV1, C11orf40, ASF1A, HCG9, NAA25, C21orf91, FEM1B, TPR, CCL7, SMARCA5, SMC3, FGF21, LOC148696, CUTC, PPIG, CCDC125, VN1R5, OTUD4, TRMT11, MTPAP, NUP54, ZNF684, CEP57,
ZNF670, RESF1, MRPL18, BRCA2, SRSF10, MTFR2, ZBTB24, HSPH1, MRPL48, LYPLA1, NBR2, TBC1D14, TBPL1, DDX21, SLC25A28, TNFRSF13B, DSCC1, REV3L, UFL1, TWNK, MIA2, NT5DC1, PNP, GPR63, KLHL8,
FBXO5, C17orf75, UPF2, NAE1, FAM110A, C11ORF48, ERVMER34-1, LCORL, VPS13A, CCDC138, PTPN2, URI1, GEN1, CDH22, YDJC, MRPL13, GIN1, PRDX3, NDUFS8, ZC3H8, ZNF326, RPAP3, SLK, SRSF11, PTPN4,
PIM2, HNRNPDL, LTA4H, GCLC, RMI2, CCT4, LIN9, NUP107, RARS2, HAUS6, TMEM33, RWDD1, PPP3CA-DT, TMEM126B, CENPQ, SREK1IP1, SUZ12, USP54, ORC4, HSP90AA1, DDX52, EXOSC8, KTN1, PLRG1, CIAO2A,
NDUFB9, NR0B1, TPP2, RPS21, RRS1, CRISP1, OBI1, IFT74, MTRF1, SLC6A5, PDS5A, ZNF33B, UPF3B, ZNF37BP, RBM26, CPNE4, SPDYA, NPAT, CLTRN, SUV39H2, TRPC4, ZBTB11, HSF2, ALDH2, MRRF,
MYRFL, ODR4, CACYBP, RSL24D1, RALGAPA1, SUMO4, MRPS30, CSPP1, N4BP2, PCBD2, POLR1C, CLPX, CCT3, HGFAC, FAM241A, INCENP, DDX10, ENOX2, EZR, CWF19L2, ATG5, GLS2, SOCS4, ZNF200, MRPL1,
BOD1L1, LRRFIP1, PMS1, HAUS3, NOTUM, NEK2, TARS1, NAA50, SLC7A4, UCHL5, CNTN3, COA7, PRELID3B, RIMS1, CFAP47, BAZ2B, TNFRSF10A, SCP2D1, RPL4, SLC25A37, NOAZFP, CCIN, WDR75, FAU, LUC7L3,
DDIAS, ZBTB35, C2CD5, BCLAF1, NSMCE2, WDR74, SEH1L, SLC30A10, NOC3L, SFXN4, OVGP1, TCF7, RPL5, ALPG, RLIG1, GP6, TUBE1, RIF1, KRT86, CSE1L, HMMR, GLMN, FAM161A, NCAPG, KIF2A,
KIF20B, SLIT2-IT1, RPS16, CACNG7, DDX46, USP45, UTP25, TSEN2, ZNF563, CEP164, SLC18B1, BRCC3, RSRC2, SCN3A, SNHG1, C9orf72, RNF114, CROCCP2, TRMT13, SLC5A7, EBAG9, ATAD2, DDX28, DNA2
